hypogonadotropic hypogonadism 8 with or without anosmia
Homo sapiens, GenCC gene-disease validity submissions

Identifier: MONDO:0013910

Genes (1):
- KISS1R (KISS1 receptor): definitive (autosomal recessive, Ambry Genetics); strong (autosomal recessive, Labcorp Genetics (formerly Invitae)) PMID:14652023 PMID:17595229; strong (autosomal recessive, PanelApp Australia) PMID:14573733 PMID:17164310
